# positive regulation of neurofibrillary tangle assembly

Organism: Mus musculus
Source: Gene Ontology annotations
Aspect: biological process
Evidence codes: IEA electronic annotation; ISO sequence orthology; ISS sequence or structural similarity

Any process that activates or increases the frequency, rate or extent of neurofibrillary tangle assembly.

Genes annotated directly (2):
- Apoe (apolipoprotein E): involved in, ISO
- Clu (clusterin): involved in, ISS; IEA; ISO

Identifier: GO:1902998
Synonyms: positive regulation of neurofibrillary tangle formation; up regulation of neurofibrillary tangle assembly; up regulation of neurofibrillary tangle formation; up-regulation of neurofibrillary tangle assembly; up-regulation of neurofibrillary tangle formation; upregulation of neurofibrillary tangle assembly
Parent terms: is a positive regulation of inclusion body assembly; is a regulation of neurofibrillary tangle assembly
Regulates: positively regulates neurofibrillary tangle assembly
